# pm4

Organism: Caenorhabditis elegans
Source: WormBase anatomy annotations

fourth pharyngeal muscle cell layer

Genes expressed here (41):
- ace-3 (Carboxylic ester hydrolase): WBPaper00006040; WBPaper00027717
- ace-4 (Carboxylic ester hydrolase): WBPaper00027717
- anmt-2 (Nicotinamide N-methyltransferase): WBPaper00005281 | enriched, WBPaper00065841
- avr-15 (Ig-like domain-containing protein;Neurotransmitter-gated ion-channel transmembrane domain-containing protein): WBPaper00002920
- cbs-1 (Cystathionine beta-synthase cbs-1): WBPaper00040626
- ceh-22 (Homeobox domain-containing protein;Homeobox protein ceh-22): WBPaper00002011; WBPaper00005167; WBPaper00006411 | enriched, WBPaper00061340; WBPaper00065841
- chs-2 (Chitin synthase chs-2;chitin synthase): WBPaper00004881 | enriched, WBPaper00061340
- daf-12 (Nuclear hormone receptor HR3;Nuclear hormone receptor family member daf-12): WBPaper00004422
- dyn-1 (Dynamin): WBPaper00002892
- eat-2 (Neuronal acetylcholine receptor subunit eat-2): WBPaper00006439 | enriched, WBPaper00061340
- eat-20 (Abnormal pharyngeal pumping eat-20): WBPaper00003907
- eat-5 (Innexin eat-5): WBPaper00034741 | enriched, WBPaper00061340
- egl-19 (Voltage-dependent L-type calcium channel subunit alpha): WBPaper00002912
- F01F1.2 (COX assembly mitochondrial protein): WBPaper00005281
- F54C9.7 (uncharacterized protein): WBPaper00005281
- glc-2 (Glutamate-gated chloride channel subunit beta): WBPaper00002808
- gly-11 (Putative polypeptide N-acetylgalactosaminyltransferase 11): WBPaper00044287
- ilys-1 (lysozyme): WBPaper00049981
- inx-11 (Innexin;Innexin-11): WBPaper00034741 | enriched, WBPaper00061340
- inx-3 (Innexin-3): WBPaper00034741 | enriched, WBPaper00065841
- inx-6 (Innexin-6): WBPaper00034741 | enriched, WBPaper00061340; WBPaper00065841
- itr-1 (Inositol 1,4,5-trisphosphate receptor itr-1): WBPaper00003693
- lam-3 (Laminin subunit alpha lam-3): WBPaper00006014 | enriched, WBPaper00061340; WBPaper00065841
- let-60 (Ras protein let-60): WBPaper00003049
- lev-11 (Levamisole resistant protein 11;Tropomyosin;Tropomyosin isoforms a/b/d/f;Tropomyosin isoforms c/e): WBPaper00004944
- mrpl-44 (Large ribosomal subunit protein mL44): WBPaper00002318; WBPaper00038444
- myo-2 (Myosin-2): WBPaper00002011 | enriched, WBPaper00065841
- myrf-1 (Myelin regulatory factor homolog 1, N-terminal): WBPaper00040293
- nas-15 (Zinc metalloproteinase nas-15): WBPaper00035910
- nas-3 (Zinc metalloproteinase nas-3): WBPaper00035910
- nfi-1 (Nuclear factor I family protein): WBPaper00032048
- nhr-1 (Nuclear hormone receptor family member nhr-1;Nuclear receptor domain-containing protein): WBPaper00066710
- pezo-1 (Piezo-type mechanosensitive ion channel component 1): WBPaper00062438
- pnc-1 (nicotinamidase): WBPaper00045161 | enriched, WBPaper00065841
- rga-3 (Rho-GAP domain-containing protein): WBPaper00005281
- sap-49 (Splicing factor 3B subunit 4): WBPaper00003326
- sulp-3 (Sulfate permease family protein 3): WBPaper00025075
- sup-37 (C2H2-type domain-containing protein): WBPaper00041001 | enriched, WBPaper00061340
- tbx-2 (T-box protein 2): WBPaper00027631; WBPaper00028546 | enriched, WBPaper00061340
- trhr-1 (Thyrotropin-releasing hormone receptor): WBPaper00051195
- zag-1 (Zinc finger E-box-binding homeobox protein zag-1): uncertain, WBPaper00006104

Genes expressed here: WBPaper00034741 (4):
inx-9, inx-8, inx-10, inx-7

Genes expressed here: enriched, WBPaper00061340 (239):
gtnt-50, F26F12.4, F01F1.15, die-1, lin-12, T16G12.8, C07C7.1, rhi-1, pash-1, ncx-2, Y67D8C.9, miga-1, spi-1, F09E10.6, sec-61.A, nep-21, F32D8.5, B0554.1, twk-11, acr-11, Y37D8A.16, nspb-8, zmp-2, vav-1, W04E12.9,
pdi-6, enpl-1, clec-259, zeel-1, fbxc-25, C13F10.6, frm-2, ina-1, gst-7, F56D2.3, clec-258, T09B4.3, nssp-25, nmgp-1, twk-12, nhr-207, mig-13, Y46G5A.7, nhr-21, atz-1, chtb-2, C05G5.5, R05D7.3, ZK813.6, T23G5.2,
C04F12.7, C39B5.2, gpa-9, Y54H5A.2, T12G3.4, ttm-5, vacl-14, cest-17, C47B2.2, igcm-1, C34B2.11, glit-1, C27F2.9, mrps-26, nep-12, F21E9.2, ugt-11, asd-2, H14A12.3, C09D4.1, T14G8.3, srt-45, tba-2, T06C12.12, ZK829.9,
R02F11.1, W06F12.2, W05B2.2, rabr-1, dnj-27, ugt-24, mct-5, best-18, pugs-6, tig-2, cld-9, Y46G5A.8, R09E10.5, feh-1, T24F1.7, Y18H1A.11, abu-14, K10D11.7, F57B1.6, Y59C2A.2, fox-1, R09D1.12, dpy-31, B0511.2, sel-10,
K02E10.6, pes-4, cutl-28, elf-1, F30H5.3, pqn-73, bath-15, ttr-52, C47D12.4, M6.11, VB0395L.1, crld-1, Y61A9LA.7, srz-83, tag-272, hrpa-2, crp-1, K03B8.6, nhr-209, R01E6.2, klf-2, lev-10, W04H10.2, Y17G9A.4, T21D12.7,
src-2, nhr-56, gadr-3, col-176, eps-8, bath-10, gldi-7, K10D3.4, F17A9.4, chtl-1, F31E3.12, kin-33, ZK512.1, F58D5.2, pdi-1, apr-1, ZK1290.10, cgt-1, cdh-5, nhr-206, D1054.9, fkh-6, F28F5.4, Y66D12A.24, C35A11.2,
ZK742.4, pitr-6, fbxc-34, gst-3, bltp-3B, F36H9.7, F52F10.2, F07H5.13, hyl-1, itm-2, ztf-16, Y43F8B.3, ZK262.2, ZK899.2, nep-16, egg-3, F28F5.6, T03F1.6, hsp-3, C01A2.1, K01C8.2, cka-2, chts-1, F54E2.2, lhfp-4,
cyn-17, zig-4, C35E7.5, D2005.6, F40E10.5, C32B5.18, ret-1, Y65A5A.1, plpr-1, str-173, gon-1, pha-2, T06A4.1, D1022.4, C32D5.7, ceh-53, cest-35.1, F14B4.1, ctg-2, him-3, K11G12.6, H27A22.1, igcm-3, gpa-15, chtb-1,
D1053.4, T02E9.5, slc-17.8, mrpl-24, H06I04.6, C06B8.7, pqn-13, T07C4.3, dhs-25, ceh-27, lron-1, EEED8.2, nspb-9, pitr-3, nhr-133, F49E10.2, Y113G7B.11, Y49F6C.8, dyci-1, nspb-7, gpa-4, M199.7, fat-5, K07A1.10, F32B5.7,
nhr-194, K04G2.12, C08G9.2, C23H3.2, fbxa-224, pax-1, srh-42, C14B1.2, tir-1, F56A8.9, kpc-1, R12C12.5, tbx-7, spl-2

Genes expressed here: enriched, WBPaper00061340; WBPaper00065841 (52):
- lgc-11 (Neur_chan_LBD domain-containing protein)
- M110.10 (Small integral membrane protein 15)
- C38C3.4 (non-specific serine/threonine protein kinase)
- F13C5.5 (uncharacterized protein)
- tni-4 (Troponin I 4)
- K10H10.12 (uncharacterized protein)
- F53B3.3 (CLASP_N domain-containing protein)
- Y87G2A.19 (LITAF domain-containing protein)
- C05A9.2 (Syndecan)
- ncam-1 (NCAM (neural cell adhesion molecule) homolog)
- tnc-2 (Troponin C)
- F43D2.6 (uncharacterized protein)
- clik-3 (CaLponIn-liKe proteins)
- tnt-4 (Troponin T, skeletal muscle)
- F26E4.7 (FAS1 domain-containing protein)
- ugt-57 (glucuronosyltransferase)
- let-522 (uncharacterized protein)
- C14B9.2 (putative protein disulfide-isomerase A4)
- ZK328.6 (putative F-box protein ZK328.6)
- C45B11.6 (Epoxide hydrolase)
- nex-2 (Annexin)
- F54D5.15 (ZM domain-containing protein)
- F11E6.8 (Protein kinase domain-containing protein;Serine-threonine/tyrosine-protein kinase catalytic domain-containing protein)
- elo-6 (Long chain fatty acid elongase 6)
- tsp-16 (Tetraspanin)
- ZK836.3 (uncharacterized protein)
- C53B7.3 (DUF7107 domain-containing protein;Prion-like-(Q/N-rich)-domain-bearing protein;uncharacterized protein)
- F28B4.4 (uncharacterized protein)
- mxt-1 (Eukaryotic translation initiation factor 4E-binding protein Mextli homolog)
- dao-6 (Dauer or Aging adult Overexpression)
- T25G12.11 (Calcium uniporter protein)
- C04A2.15 (Activin_recp domain-containing protein)
- F56C9.8 (uncharacterized protein)
- F09B12.7 (Movement protein)
- F26F2.8 (Protein quiver)
- pha-4 (Defective pharyngeal development protein 4)
- W03F8.6 (Activin_recp domain-containing protein;DUF3309 domain-containing protein;uncharacterized protein)
- ergi-1 (Endoplasmic reticulum-Golgi intermediate compartment protein 1)
- spin-2 (Major facilitator superfamily (MFS) profile domain-containing protein)
- ugt-61 (UDP-glucuronosyltransferase)
- ZK809.8 (Cardiac phospholamban)
- ZK622.4 (LIM zinc-binding domain-containing protein)
- sptl-2 (Serine palmitoyltransferase 2)
- K11H12.5 (DUF4276 family protein)
- Y70C5C.1 (Insulin-degrading enzyme)
- W10C8.4 (GST C-terminal domain-containing protein;Glutathione S-transferase)
- W02F12.2 (Alkaline ceramidase)
- F55G1.1 (uncharacterized protein)
- C54E4.4 (uncharacterized protein)
- F59B10.3 (uncharacterized protein)
- oig-3 (Ig-like domain-containing protein)
- cdh-9 (Cadherin domain-containing protein)

Genes expressed here: enriched, WBPaper00065841 (259):
abf-5, abf-6, adh-1, adss-1, ant-1.2, aqp-1, asns-1, atln-2, axl-1, B0218.5, B0228.9, B0393.9, bcmo-2, best-15, bus-19, C01B10.3, C01G10.15, C01G10.17, C01G10.4, C02B8.12, C02G6.3, C05C12.4, C06C3.7, C07E3.3, C09F12.2,
C18E9.9, C27A2.12, C30G12.1, C34E11.2, C37C3.12, C44C10.9, C45G9.6, C47E8.9, C50B8.6, C51E3.10, C51E3.9, cal-1, cal-3, cdc-50.B, cdd-1, cest-12, cest-28, cex-2, cgt-3, clec-89, clh-3, clik-2, cpg-18, cpn-4, crim-1,
cyp-13A2, cyp-13A5, cyp-33C8, cyp-34A5, D1053.3, dex-1, dhs-2, dhs-20, dlc-5, dmd-8, dpyd-1, elt-4, enpp-1, ent-4, eya-1, eyg-1, F09C6.13, F09C6.3, F09F9.1, F10G8.8, F13D11.3, F13H10.5, F14H12.3, F16F9.1, F18G5.6,
F22F4.9, F22H10.2, F23H12.3, F32A5.4, F35G2.1, F36F2.1, F38H4.3, F40F9.10, F40G12.2, F41C3.8, F41E6.15, F41H10.5, F46C5.2, F47G9.4, F48F5.6, F49B2.6, F53A9.7, F53A9.9, F54D1.6, F55A4.7, F55D12.5, F57F5.3, F58E6.11, F59B1.10, faah-1,
fbxa-44, fbxa-71, fipr-1, fipr-10, fipr-2, fipr-3, fipr-8, glb-33, gpa-1, gpx-5, gst-20, gst-27, gst-44, gtr-1, hex-5, hpo-26, hsp-12.2, hsp-16.20, hsp-17, htrl-1, idpc-2, idpp-1, idpp-10, idpp-11, idpp-14,
idpp-15, idpp-16, ifa-1, ifas-2, ifb-1, ifc-2, ikb-1, irld-8, K06A9.2, K07A12.8, ketn-1, kin-36, kin-9, lact-7, lat-2, lbp-5, lec-7, lem-3, let-805, lido-17, lim-8, lin-3, linc-46, M03D4.4, madf-5,
marg-1, myo-1, myo-5, myo-6, nas-25, ncx-10, ncx-8, ncx-9, nhl-1, nhr-112, nhr-117, nhr-213, nhr-231, nhr-260, nhr-54, nhr-7, npr-22, npr-41, nspb-12, osta-3, pgp-13, pgp-14, pho-4, piit-1, pqn-31,
pqn-35, pqn-36, pqn-74, pqn-89, pqn-94, pudl-1, R02C2.7, R08F11.4, R09F10.8, R10D12.7, rtkn-1, sel-15, set-18, sms-5, spi-2, srh-77, srlf-12, srlf-19, srlf-3, srlf-35, srr-3, stdh-4, strm-1, T03F1.11, T05H4.15,
T10C6.15, T18D3.5, T19E7.6, T20B5.2, T28B8.3, tat-2, tmd-2, tnt-3, tsp-15, tsp-3, ttc-36, ttr-21, ttr-23, ttr-27, ttr-28, ttr-29, ttr-33, uda-1, ugt-2, unc-120, unc-22, unc-52, unc-96, vamp-8, W01D2.6,
W02A2.9, W03F9.4, W03G1.5, W03G9.10, W04B5.3, W06H8.2, W09C2.7, W09G12.7, W10C8.5, W10C8.6, Y116A8B.4, Y38H6C.23, Y41C4A.11, Y45F10D.2, Y50E8A.5, Y51H7BR.4, Y54G2A.48, Y55D5A.4, Y57G11B.2, Y65B4BR.1, Y73B6A.3, Y73F4A.2, Y7A5A.11, Y7A5A.22, Y9D1A.2,
ZC116.1, ZC116.5, ZC334.7, ZC449.5, ZC455.1, ZK384.7, ZK792.4, ZK863.8, ztf-2

Identifier: WBbt:0003739
Parent terms: is a pharyngeal muscle cell; is a syncytium; part of metacorpus
